Organism: Homo sapiens
Source: miEAA, NPInter precursor

microRNAs (3):
hsa-mir-107, hsa-mir-206, hsa-mir-6838

microRNA set: SCAMP4
